# nr2b

Organism: Homo sapiens
Source: Harmonizome dataset GeneRIF Biological Term Annotations
Set type: biological term
Association: gene-biological term associations from literature-supported statements describing functions of genes
Measurement: association by literature curation

Genes (16):
PLAT, GRIN2B, SGK1, TTBK1, DLG4, GRIN3A, GRIN2A, CDK5, HGF, GRIN1, NDOR1, CHUK, MIB2, PPP1CA, CAMK2A, SLC1A2
